Transcription factor: ATF4 (activating transcription factor 4)
Species: Homo sapiens
Database: ChEA3 tissue library, osteoblast
Content: genes co-expressed with the factor in samples of this tissue

Co-expressed genes (300):
EIF4EBP1, SMOX, SNW1, CCDC88C, KCMF1, POU3F1, SSU72, ARL4D, INHBE, DNAJB1, RAD23A, PPP1R15A, AIRIM, PLEKHG4B, PHC2, ENTR1, SLC7A5P1, TIMM44, AC114814.2, CHST1, ICOSLG, LIMD2, BCL11B, MYC, ST3GAL2,
GPT2, TXNL4B, ABHD3, B3GNT5, MAZ, KRTAP13-2, RP11-787D11.1, TNFSF11, TNFRSF18, CACNA1G, RP11-408P14.1, STK10, CCL20, RGS17, NSMCE3, GADD45G, OR5AU1, FZD9, UBE2M, MEPCE, VPS37B, ATF3, RP11-779O18.2, SHMT2, FAM89A,
MDFI, ZNF787, PIK3R6, PPP3R2, YIF1A, ABTB3, CXCL8, CYMP, BCAR1, TWF2, SLC35F2, SLC25A6, MMP12, RP11-513D4.3, TRIM16, NT5DC2, TMEM200C, NETO2, CTD-2515C13.1, ARC, DUTP5, KRT8P23, FXR2, MSC, CTC-487M23.8,
RCC2, REXO4, KRTAP9-12P, SLC13A1, HSPA7, RP4-725G10.4, KCNF1, NGRN, BRIX1P1, KRTAP4-2, PSKH2, RP11-21G20.4, ALKBH2, HSPA6, AC016831.5, AK4P6, OR4P1P, RP11-1094M14.1, RP11-266I3.8, RP11-3J11.1, RP11-497J7.1, RP11-640A1.4, RPL39P33, RP11-410C4.1, SLC25A38,
EPHB4, ATE1OSP, ST3GAL4, MBD3, FGFR3P1, PSPH, NDUFAF4P2, SFMBT2, MCRIP1, CDC34, BMS1P9, SSU72P6, LTAP1, DNAJA3, SIGMAR1, RP11-349G13.2, BFAR, RP11-613E4.5, FLRT1, SEMA4C, BMP2, PRCC, IMP4, MRPL42P2, ELK3,
UBIAD1, STK32C, LPL, AP001425.14, FSAF1, CRACDL, SHH, LONP1, AC017104.4, RPP25, HSPA1A, CTC-260E6.2, ZNF830, AC009313.2, C1orf87, OPN1MW2, PSD, TEX55, NOB1, SLC6A15, FBLL1, TRMT61A, TFB2M, SPINDOC, AC004057.1,
HAX1, SLC66A1, RSL1D1, B4GALNT4, AXIN1, HSD3BP4, IQSEC3, SRM, GTF2E2, NAMPT, LINC02693, LL0YNC03-29C1.1, TSSK6, MAD1L1, IL1RN, COL9A2, MAGED4B, R3HDM4, AC002075.3, CERK, PPP2R2D, AP2A2, WDR25, ZNF71, GPR84,
MAPKAP1, TM6SF1, SLC26A9, RTN4RL2, TWNK, LRRC47, RNF4, C8orf33, PPP1R14B, TNFRSF10A, GSR, LORICRIN, AL513523.1, AL513523.2, PYCR2, AKR1C1, ADORA2B, TALDO1, TADA3, ZNF473, EGLN3, LAMP3, AIMP2, TMED3, OSGIN1,
THBD, SURF6, POM121L8P, SRXN1, TXNDC12, GSK3A, SGTA, SRPX2, BCL2L10, MAGED4, ZFP42, RPS3AP15, PREX1, FOXJ1, ADRM1, MT1G, PTGS2, SLC43A3, ZNF711, CSK, MLX, SPON2, MED26, FHL3, B3GALT6,
SPINK4, EPB41L3, RPL7P53, ZNF768, PCBP1, PYCR1, GALNT9, ZNF689, C2CD4C, FRG2FP, CHAT, TTC24, TACSTD2, PCDHA14, CTRB2, RPL7L1, HSPA1B, PHF23, RFXANK, GPR63, AC055876.1, CFHR2, DDIT4, RHOQP1, CH507-9B2.1,
NPTX2, PACC1, SPINK5, CHAC1, WNT5A, KEAP1, F2RL2, AEN, PLEKHO1, RDH8, UBE2I, COPS8, SSR2, AIM2, ADCY8, THAP4, MED18, GPATCH3, RBM4, ADAM30, FCGBP, ING1, IL31RA, PCDHA12, TRIM16L,
DIRAS3, ECE2, CTD-2544L4.1, SLC6A9, CHST6, RHOC, ODF1, CCDC124, IL6, ORAI1, SOX5, TTC4, TRIM67, MRGPRX3, PKIB, TRIB3, ARPIN-AP3S2, PGD, MAFB, HCG4P8, RP11-550F7.1, DDX49, BFSP1, RHOG, PTPRN
